microRNA set: FAM72A
Species: Homo sapiens
Database: miEAA, miRTarBase mature

microRNAs (2):
hsa-miR-877-5p, hsa-miR-130b-5p
